Organism: Homo sapiens
Source: Harmonizome dataset GWASdb SNP-Phenotype Associations
Set type: phenotype
Association: gene-phenotype associations by manual GWAS curation
Measurement: genetic association by data aggregation from genome-wide association and other genetic association studies

Genes (57):
CDKN2B-AS1 PLPP3 ZC3HC1 TCF21 ADAMTS7 LPA HHIPL1 SMARCA4 CNNM2 WDR12 PHACTR1 SMG6 COL4A2 MIA3 ANKS1A UBE2Z MRAS OPTC PCSK5 POTEA SH2B3 SUFU SPRR2B ACTR1A STYXL2
GRID2 TRIB2 SLC68A1 UNC5B ANKRD36B PDK4 ASIC2 ILDR2 FOXN3 SLC2A14 SPRR2D SPRR1B HGSNAT CDH13 CDH6 HLCS UBE2K ADGRD1 ERBB4 MB BMPR1B HOOK3 ARHGAP24 SLIT1 AGXT
PTPRN2 SMOC1 E2F1 MAB21L4 PPARD CBFA2T2 FHIT

Gene list: vascular calcification
Abnormal calcification of the vasculature. (Human Phenotype Ontology, HP_0004934)
Link: http://jjwanglab.org/gwasdb/gwasdb2/gwasdb2/go_trait/HP:0004934
